hsa-miR-16-2-3p
Homo sapiens, DIANA-TarBase v9

Targets supported by HITS-CLIP (147):
- DMXL1 (Dmx like 1)
- DCAF1 (DDB1 and CUL4 associated factor 1)
- NEO1 (neogenin 1)
- HMCN1 (hemicentin 1)
- INPP5F (inositol polyphosphate-5-phosphatase F)
- CAPZA1 (capping actin protein of muscle Z-line subunit alpha 1)
- SEC14L1 (SEC14 like lipid binding 1)
- SON (SON DNA and RNA binding protein)
- EDEM3 (ER degradation enhancing alpha-mannosidase like protein 3)
- ARFGEF2 (ARF guanine nucleotide exchange factor 2)
- HEATR1 (HEAT repeat containing 1)
- SLC4A7 (solute carrier family 4 member 7)
- MXI1 (MAX interactor 1, dimerization protein)
- RNF24 (ring finger protein 24)
- ZBTB34 (zinc finger and BTB domain containing 34)
- MSH6 (mutS homolog 6)
- CCP110 (centriolar coiled-coil protein 110)
- NBAS (NBAS subunit of NRZ tethering complex)
- RAPGEF2 (Rap guanine nucleotide exchange factor 2)
- ENSG00000283761
- CBX5 (chromobox 5)
- REV1 (REV1 DNA directed polymerase)
- ATP5F1A (ATP synthase F1 subunit alpha)
- PRP4K (pre-mRNA processing factor kinase PRP4K)
- CALU (calumenin)
- ROCK2 (Rho associated coiled-coil containing protein kinase 2)
- NCKAP1 (NCK associated protein 1)
- MORF4L2 (mortality factor 4 like 2)
- PRMT9 (protein arginine methyltransferase 9)
- ZFAND3 (zinc finger AN1-type containing 3)
- SLC30A7 (solute carrier family 30 member 7)
- SIX4 (SIX homeobox 4)
- SLC71A1 (solute carrier family 71 member 1)
- SLC5A3 (solute carrier family 5 member 3)
- PRRC1 (proline rich coiled-coil 1)
- NUDT4 (nudix hydrolase 4)
- SNRNP200 (small nuclear ribonucleoprotein U5 subunit 200)
- PAFAH1B1 (platelet activating factor acetylhydrolase 1b regulatory subunit 1)
- PPID (peptidylprolyl isomerase D)
- PAPOLA (poly(A) polymerase alpha)
- ITGAV (integrin subunit alpha V)
- COL3A1 (collagen type III alpha 1 chain)
- CBX3 (chromobox 3)
- ARHGAP32 (Rho GTPase activating protein 32)
- ACVR2A (activin A receptor type 2A)
- BICD1 (BICD cargo adaptor 1)
- UBE2V2 (ubiquitin conjugating enzyme E2 V2)
- UBE4A (ubiquitination factor E4A)
- MTF2 (metal response element binding transcription factor 2)
- TRIM16 (tripartite motif containing 16)
- PIK3R1 (phosphoinositide-3-kinase regulatory subunit 1)
- SPPL3 (signal peptide peptidase like 3)
- CUL3 (cullin 3)
- EIF4A3 (eukaryotic translation initiation factor 4A3)
- TRIP11 (thyroid hormone receptor interactor 11)
- ASXL3 (ASXL transcriptional regulator 3)
- MTCL2 (microtubule crosslinking factor 2)
- NEUROD6 (neuronal differentiation 6)
- INSIG1 (insulin induced gene 1)
- GRIN3A (glutamate ionotropic receptor NMDA type subunit 3A)
- UBE2B (ubiquitin conjugating enzyme E2 B)
- NCAN (neurocan)
- MAN2A1 (mannosidase alpha class 2A member 1)
- IRAK4 (interleukin 1 receptor associated kinase 4)
- GPR180 (G protein-coupled receptor 180)
- SRP68 (signal recognition particle 68)
- PHF13 (PHD finger protein 13)
- TDP2 (tyrosyl-DNA phosphodiesterase 2)
- FAT4 (FAT atypical cadherin 4)
- DDX23 (DEAD-box helicase 23)
- MYO5C (myosin VC)
- MSI2 (musashi RNA binding protein 2)
- XPO4 (exportin 4)
- CPEB2 (cytoplasmic polyadenylation element binding protein 2)
- DSTN (destrin, actin depolymerizing factor)
- GATAD2B (GATA zinc finger domain containing 2B)
- PBRM1 (polybromo 1)
- HEATR6 (HEAT repeat containing 6)
- CAMK1D (calcium/calmodulin dependent protein kinase ID)
- BRI3BP (BRI3 binding protein)
- UBR3 (ubiquitin protein ligase E3 component n-recognin 3)
- KDM6A (lysine demethylase 6A)
- MINDY2 (MINDY lysine 48 deubiquitinase 2)
- HIPK2 (homeodomain interacting protein kinase 2)
- ELL2 (elongation factor for RNA polymerase II 2)
- BUD31 (BUD31 spliceosome associated protein)
- PURA (purine rich element binding protein A)
- OSR2 (odd-skipped related transciption factor 2)
- GFM1 (G elongation factor mitochondrial 1)
- PCDH19 (protocadherin 19)
- ZDHHC20 (zDHHC palmitoyltransferase 20)
- RMDN2 (regulator of microtubule dynamics 2)
- SLC41A2 (solute carrier family 41 member 2)
- DNM1L (dynamin 1L)
- USP14 (ubiquitin specific peptidase 14)
- MAGT1 (magnesium transporter 1)
- EFEMP1 (EGF-like fibulin extracellular matrix protein 1)
- NCOA2 (nuclear receptor coactivator 2)
- PHYHIPL (phytanoyl-CoA 2-hydroxylase interacting protein like)
- GLYR1 (glyoxylate reductase 1 homolog)
- KLHL24 (kelch like family member 24)
- RLIM (ring finger protein, LIM domain interacting)
- LGALS8 (galectin 8)
- GNG3 (G protein subunit gamma 3)
- QKI (QKI, KH domain containing RNA binding)
- NCOR1 (nuclear receptor corepressor 1)
- RNF13 (ring finger protein 13)
- TRIO (trio Rho guanine nucleotide exchange factor)
- FUBP1 (far upstream element binding protein 1)
- COL6A3 (collagen type VI alpha 3 chain)
- EIF2AK1 (eukaryotic translation initiation factor 2 alpha kinase 1)
- ACTR10 (actin related protein 10)
- BCL11A (BCL11 transcription factor A)
- KLHL9 (kelch like family member 9)
- SCP2 (sterol carrier protein 2)
- UBA6 (ubiquitin like modifier activating enzyme 6)
- PSMC1 (proteasome 26S subunit, ATPase 1)
- PAQR3 (progestin and adipoQ receptor family member 3)
- ACAT1 (acetyl-CoA acetyltransferase 1)
- GNAS (GNAS complex locus)
- CHEK1 (checkpoint kinase 1)
- HECTD1 (HECT domain E3 ubiquitin protein ligase 1)
- IRS2 (insulin receptor substrate 2)
- SMARCA2 (SWI/SNF related BAF chromatin remodeling complex subunit ATPase 2)
- ENSG00000289027
- UBR1 (ubiquitin protein ligase E3 component n-recognin 1)
- MARCHF6 (membrane associated ring-CH-type finger 6)
- VEGFC (vascular endothelial growth factor C)
- ENSG00000251537
- COPB1 (coat protein complex I subunit beta 1)
- PI4K2B (phosphatidylinositol 4-kinase type 2 beta)
- TTC27 (tetratricopeptide repeat domain 27)
- SMC3 (structural maintenance of chromosomes 3)
- PTPN13 (protein tyrosine phosphatase non-receptor type 13)
- C6orf163 (chromosome 6 open reading frame 163)
- TANC2 (tetratricopeptide repeat, ankyrin repeat and coiled-coil containing 2)
- KDM3B (lysine demethylase 3B)
- CDC42BPA (CDC42 binding protein kinase alpha)
- SLC20A1 (solute carrier family 20 member 1)
- UBR5 (ubiquitin protein ligase E3 component n-recognin 5)
- MMP16 (matrix metallopeptidase 16)
- NAB1 (NGFI-A binding protein 1)
- G3BP2 (G3BP stress granule assembly factor 2)
- ARHGEF12 (Rho guanine nucleotide exchange factor 12)
- YWHAE (tyrosine 3-monooxygenase/tryptophan 5-monooxygenase activation protein epsilon)
- ZFYVE16 (zinc finger FYVE-type containing 16)
- CSNK1E (casein kinase 1 epsilon)

Targets supported by HITS-CLIP, PAR-CLIP (41):
- ADAM10 (ADAM metallopeptidase domain 10)
- ADAM9 (ADAM metallopeptidase domain 9)
- ASAP2 (ArfGAP with SH3 domain, ankyrin repeat and PH domain 2)
- ASH1L (ASH1 like histone lysine methyltransferase)
- BLTP1 (bridge-like lipid transfer protein family member 1)
- BRWD1 (bromodomain and WD repeat domain containing 1)
- CAND1 (cullin associated and neddylation dissociated 1)
- CCT8 (chaperonin containing TCP1 subunit 8)
- CDC73 (cell division cycle 73)
- CDK6 (cyclin dependent kinase 6)
- CELF1 (CUGBP Elav-like family member 1)
- CERS2 (ceramide synthase 2)
- CPSF3 (cleavage and polyadenylation specific factor 3)
- DST (dystonin)
- DYNC1H1 (dynein cytoplasmic 1 heavy chain 1)
- GSPT1 (G1 to S phase transition 1)
- HIF1A (hypoxia inducible factor 1 subunit alpha)
- HIPK1 (homeodomain interacting protein kinase 1)
- HSPA8 (heat shock protein family A (Hsp70) member 8)
- LARP4 (La ribonucleoprotein 4)
- LARP4B (La ribonucleoprotein 4B)
- MARCHF7 (membrane associated ring-CH-type finger 7)
- PLAG1 (PLAG1 zinc finger)
- PRRC2C (proline rich coiled-coil 2C)
- PSMC2 (proteasome 26S subunit, ATPase 2)
- PURB (purine rich element binding protein B)
- RAD21 (RAD21 cohesin complex component)
- RBBP6 (RB binding protein 6, ubiquitin ligase)
- RC3H2 (ring finger and CCCH-type domains 2)
- REEP3 (receptor accessory protein 3)
- RNF141 (ring finger protein 141)
- RPS6KA3 (ribosomal protein S6 kinase A3)
- SBNO1 (strawberry notch homolog 1)
- SMC4 (structural maintenance of chromosomes 4)
- SNRPG (small nuclear ribonucleoprotein polypeptide G)
- SPIRE1 (spire type actin nucleation factor 1)
- TMED10 (transmembrane p24 trafficking protein 10)
- TMED5 (transmembrane p24 trafficking protein 5)
- WDR48 (WD repeat domain 48)
- ZNF292 (zinc finger protein 292)
- ZZZ3 (zinc finger ZZ-type containing 3)

Targets supported by PAR-CLIP (681):
AASDHPPT, ABCF2, ABHD11, ABHD17C, ABLIM1, ABR, ACADM, ACSL4, ACTN1, ACTR8, ADD1, ADGRG6, ADGRL1, ADNP, AGGF1, AGPS, AHNAK, AKR1A1, AKT3, ALDH6A1, ALG10B, ALG11, ANKLE2, ANKRD50, ANLN,
ANXA2, AP1M1, AP2B1, APAF1, ARF6, ARHGAP11A, ARHGAP11B, ARHGAP12, ARID1B, ARID3A, ARL1, ARL5B, ARL8B, ARNT, ARPP19, ARRDC1, ARRDC3, ASF1A, ASXL1, ATG12, ATMIN, ATP13A3, ATP2A2, ATP5MC1, ATP6V1F,
AZIN1, B4GALT1, B4GALT3, BACH1, BCL2L1, BCL2L11, BCL9L, BID, BIRC3, BIRC6, BLTP3A, BLTP3B, BLZF1, BNIP3, BRK1, BSN, BTBD2, BTRC, C2CD5, C2orf68, C5orf24, C8orf33, CAB39, CAD, CALM3,
CAMSAP1, CANX, CAPN2, CARMIL1, CASP6, CASP8AP2, CBFB, CBX4, CBX6, CCDC126, CCDC88A, CCNB1, CCNB2, CCNT2, CCT3, CDC40, CDC42EP3, CDC7, CDCA7, CDK1, CDK13, CDK19, CDKN1A, CDKN2AIP, CDV3,
CENPU, CEP85, CERS6, CHAMP1, CHD4, CHD8, CHD9, CHKB, CLDN12, CLOCK, CLTC, CMPK1, CMTM4, CNOT1, CNOT7, COG2, COG8, COL6A2, COMMD8, COPB2, COPS3, COTL1, COX20, CPEB4, CREBZF,
CRIM1, CRK, CSE1L, CSNK1G1, CTDSPL2, CTNNA1, CTNND1, CUL2, CUL4B, CUX1, CWC27, CXCR4, CYFIP1, CYLD, CYRIB, DAG1, DAZAP2, DBR1, DCAF7, DCAF8, DDA1, DDAH2, DDR1, DDX21, DDX3X,
DDX5, DHRS7, DHX9, DIDO1, DIP2B, DNAJB14, DNAJB4, DNAJC14, DNAJC22, DNAJC9, DNM2, DNMT1, DNMT3A, DNTTIP1, DPYSL2, DUSP16, DUSP2, DYNC2I2, E2F4, EDA2R, EEF1B2, EGFR, EI24, EID3, EIF1,
EIF2AK2, EIF3A, EIF3M, EIF4A2, EIF4G2, EIF5, ELMO2, EMC2, EPHB4, EPRS1, EPS8, ERBB3, ERCC6, ERGIC2, ETF1, ETNK1, EXO1, EXOG, EXOSC2, FAM168B, FAM174A, FAM222B, FAM234A, FAM91A1, FANCD2,
FAR1, FAT1, FBN1, FBN2, FBXO21, FBXO28, FDPS, FERMT2, FIGN, FNIP1, FNTB, FRS2, FSD1L, FST, FUCA1, FZD3, GALT, GAN, GAPDH, GART, GATAD2A, GATM, GCN1, GGA3, GLMP,
GMCL1, GOLGA3, GOLGB1, GPM6A, GRPEL1, GTPBP4, H2AX, H2AZ2, HAUS2, HAX1, HDAC2, HEATR3, HERC4, HIRA, HIST1H3B, HIVEP2, HLA-B, HMGCS1, HMGN3, HNRNPC, HNRNPD, HNRNPDL, HNRNPH1, HOOK1, HP1BP3,
HSP90AA1, HSPA5, HUWE1, HYCC2, HYOU1, IFRD1, IKBIP, IKZF2, IL6R, IMPA2, IMPDH2, INKA2, INO80, IPMK, IQGAP1, IREB2, ITGA3, ITGB4, ITGB5, JADE2, JMY, KANSL1, KAT6B, KBTBD2, KCNK1,
KDM2A, KDM5B, KHSRP, KIAA1671, KIF1C, KLF11, KLF3, KLF6, KLHL26, KLHL42, KMT2B, KMT2C, KMT2E, KMT5C, KNTC1, KPNA2, KPNB1, KRT7, LAMA5, LAP3, LCLAT1, LCORL, LCP1, LETM1, LHX5,
LIN7C, LINC02693, LRPPRC, LRRC58, LY6E, MACF1, MACIR, MAP2K2, MAP3K7, MAP4K5, MAPK6, MARCHF5, MARVELD2, MATR3, MBNL1, MBOAT7, MBTD1, MCL1, MCM4, MDM2, MEAF6, MED13L, MED21, MED31, MED6,
METTL2B, METTL6, MFAP3, MICAL3, MKRN1, MLX, MMP15, MOB4, MORC3, MORF4L1, MOSMO, MREG, MRPL3, MRPL34, MRPS18C, MRPS35, MRRF, MSL1, MT-CYB, MTHFD1, MTHFD2, MTMR3, MTPN, MTRR, MTUS1,
MYCBP2, MYO1B, NAA60, NACA, NAP1L1, NDUFA8, NDUFA9, NDUFB4, NEURL4, NFATC2IP, NFE2L1, NFIA, NFIB, NGLY1, NHSL3, NIBAN2, NISCH, NLK, NOP56, NOTCH2, NR2C2, NRAS, NRBP1, NUDT3, NUFIP2,
NUMA1, NUP205, NUP214, NUP98, OAS3, ODR4, OR3A1, ORC5, OSBP, OSBPL2, OTUD6B, P4HB, PABIR3, PABPC1, PACS1, PAICS, PAK4, PALS1, PAM, PCMT1, PCNX1, PDCD10, PDLIM5, PDSS2, PEX13,
PGAP1, PGD, PHF5A, PHIP, PIAS2, PICALM, PIWIL1, PJA2, PKM, PKN2, PLAA, PLAGL2, PLK1, PLOD2, PNISR, POGZ, POLR2A, POLR2H, POMK, PON2, PPAT, PPP1CC, PPP2R5C, PPP4R1, PPTC7,
PRDX1, PRDX4, PRDX5, PREPL, PRIM1, PRKAA1, PRKAB2, PRPF38B, PRPF8, PRR3, PRRC2B, PSMA1, PSMA4, PSMC3, PSMC4, PSMD14, PTAR1, PTBP1, PTGFRN, PTPRJ, R3HDM2, RAB11A, RAB11FIP1, RAB1A, RAB21,
RAB7A, RABEP1, RAN, RANGRF, RBAK, RBBP4, RBM12, RBM14, RBM15B, RBM26, RBMS1, RC3H1, RCOR3, RECK, RETREG3, RFC5, RFT1, RFX7, RIPOR1, RMI2, RNASEH1, RNF10, RNF139, RNF6, RNPS1,
RPA1, RPL10L, RPL11, RPL5, RPLP2, RPN2, RPRD1A, RPS24, RPS27A, RPS29, RPS3A, RRM1, RSBN1L, RTN3, SACK1H, SACS, SAMD4B, SAMSN1, SAP30L, SATB1, SCAF11, SCAF4, SCARB2, SDE2, SDHAF2,
SEC24C, SEC61A1, SEL1L3, SELENOF, SELENOI, SEMA3A, SEMA4C, SEPHS1, SEPTIN2, SEPTIN3, SERINC1, SERP1, SERPINH1, SETD2, SETD5, SETD7, SF3B1, SFN, SGPL1, SH3PXD2A, SHROOM3, SIAH2, SIKE1, SKP1, SLAMF7,
SLC11A2, SLC1A1, SLC1A4, SLC37A4, SLC38A2, SLC39A6, SLC3A2, SLC41A1, SMAD5, SMARCD1, SMARCE1, SMG1, SMNDC1, SNRPB, SNTB2, SOS1, SOX11, SP1, SP3, SPART, SPC25, SPCS3, SQSTM1, SRCAP, SRRT,
SRSF1, SRSF2, SRSF5, SS18L1, ST3GAL2, STK38, STK4, STMN1, STT3A, STX3, STYX, SUB1, SUGP2, SUMO3, SUPT6H, SYNRG, TAF5L, TAOK1, TARDBP, TARS2, TASOR, TASOR2, TBC1D22B, TBP, TCP1,
TEAD1, TEAD2, TENT2, TENT4A, TENT5A, TET2, TFAP2A, TIA1, TJP2, TMED7, TMEM107, TMEM109, TMEM117, TMEM138, TMEM182, TMEM222, TMEM245, TMEM263, TMEM33, TMEM43, TMEM70, TMEM87A, TMEM94, TMEM97, TMTC3,
TNF, TNPO1, TNRC6A, TNRC6B, TNRC6C, TOMM40, TOP1, TP53INP1, TPD52, TPR, TRA2B, TRAK2, TRIM41, TRIM71, TRMT10C, TSLIG2, TSR1, TTC17, TUBGCP4, TUFM, TWF1, TXNRD1, UBAP2L, UBE2D2, UBE2D3,
UBE2Q1, UBE2Z, UBR4, UBXN2A, UBXN7, UGP2, UHMK1, UPF1, UPF2, UQCRC1, USP34, VARS1, VDAC1, VEZF1, WDFY3, WDR20, WDR89, WEE1, WIPF2, WNK1, WNT7B, XBP1, XIAP, XPR1, XRCC5,
YARS1, YTHDF2, YTHDF3, YWHAG, YY1, ZBTB14, ZBTB18, ZBTB37, ZBTB39, ZBTB44, ZBTB7B, ZC3H12C, ZCCHC14, ZCCHC9, ZDHHC17, ZFHX3, ZFX, ZMAT3, ZMYM2, ZNF107, ZNF185, ZNF318, ZNF431, ZNF518B, ZNF562,
ZNF609, ZNF638, ZNF644, ZNF678, ZNF789, ZNF823

Targets supported by PAR-CLIP, qPCR (1):
- CCND2 (cyclin D2)

Targets supported by qCLASH (2):
DCP2 NSA2

Targets supported by qPCR (1):
WHR1
